gallbladder disease 1
Homo sapiens, GenCC gene-disease validity submissions

Identifier: MONDO:0010939

Genes (1):
- ABCB4 (ATP binding cassette subfamily B member 4): definitive (semidominant, Ambry Genetics); strong (autosomal dominant, Labcorp Genetics (formerly Invitae)) PMID:12671900 PMID:15077010; supportive (autosomal dominant, Orphanet) PMID:17562004; strong (semidominant, PanelApp Australia) PMID:18482588 PMID:21989363
